# IGFBP1

Organism: Homo sapiens
Source: Harmonizome dataset MSigDB Cancer Gene Co-expression Modules
Set type: co-expressed gene
Association: gene-gene associations by co-expression of genes across collections of microarray samples
Measurement: gene expression by microarray or RNA-seq

insulin-like growth factor binding protein 1. This gene is a member of the insulin-like growth factor binding protein (IGFBP) family and encodes a protein with an IGFBP domain and a thyroglobulin type-I domain. The protein binds both insulin-like growth factors (IGFs) I and II and circulates in the plasma. Binding of this protein prolongs the half-life of the IGFs and alters their interaction with cell surface receptors. [provided by RefSeq, Jul 2008] (NCBI Entrez Gene Database, 3484)

Genes (91):
ADAM12, ADH1A, ADH1B, ADH1C, ADH6, AFM, AHSG, AKR1D1, ALPP, APCS, APOA1, APOB, APOF, APOM, AQP9, ARG1, ASGR2, C4BPA, C6, C8A, C9, CAPN6, CDO1, CFH, CFHR4,
CPB2, CPS1, CRH, CYP19A1, CYP2C8, CYP2C9, CYP3A4, CYP3A7, CYP4A11, DHODH, DPYS, EBI3, EGFL6, F12, F2, F9, G6PC1, GC, GCM1, GDF15, GH2, GPC3, HGFAC, HPD, HPX,
HSD11B1, HSD17B1, HSD17B2, HSD3B1, IGF2, IGFBP1, ITIH1, KISS1, LECT2, LEP, LGALS14, LPA, MBL2, MMP11, PAGE4, PAH, PAPPA, PAPPA2, PCK1, PLAC1, PLG, PON3, PSG1, PSG2, PSG3,
PSG4, PSG5, PSG6, PSG7, PSG9, SAA4, SDS, SERPINF2, SLC22A1, SLC27A2, SULT2A1, SVEP1, TAC3, TDO2, TFR2, TIMP2

Link: http://www.broadinstitute.org/gsea/msigdb/cards/CAR_IGFBP1
